Organism: Macaca mulatta
Source: Gene Ontology annotations
Aspect: molecular function
Evidence codes: IEA electronic annotation

Genes annotated directly (1):
- KCNT2: enables, IEA

GO term: chloride-activated potassium channel activity
Enables the transmembrane transfer of a potassium cation by a channel that opens when a chloride ion has been bound by the channel complex or one of its constituent parts.
Identifier: GO:0070089
Parent terms: is a potassium channel activity; is a monoatomic ion-gated channel activity; is a ligand-gated monoatomic cation channel activity
